# spermatid development

Organism: Sus scrofa
Source: Gene Ontology annotations
Aspect: biological process
Evidence codes: IBA biological aspect of ancestor; IEA electronic annotation; ISS sequence or structural similarity

The process whose specific outcome is the progression of a spermatid over time, from its formation to the mature structure.

Genes annotated directly (3):
- PRM2 (protamine 2): involved in, IEA; IBA
- SPINK2 (serine peptidase inhibitor Kazal type 2): involved in, IEA; IBA
- TNP1 (transition protein 1): involved in, ISS; IEA

Genes annotated directly: involved in, IBA (4):
RFX2, SEC23IP, SYCP3, TSSK6

Genes annotated directly: involved in, IEA (26):
ACRBP, ADAD2, ADGRG2, CCDC146, CCDC181, CCIN, DDX25, FAM170A, FAM209B, FNDC8, FXR1, ING2, IQCN, KAT5, MEIOC, NME5, PDCL2, PIWIL1, PLD6, SEPTIN14, SOX30, SPACDR, SPATA16, SUN5, TDRD5,
TUBG2

Genes annotated directly: involved in, IBA; IEA (9):
ADGB, CCDC42, CDYL, DPY19L2, GALNTL5, LOC100153093, TSSK2, TSSK3, TTC21A

Further genes annotated to more specific terms (77):
BBOF1, CEP131, PSME4, GARIN1A, ZMYND12, ROPN1, SPEF2, CFAP97D1, TTLL5, TNP2, ABHD2, ELSPBP1, ROPN1L, CHN2, DNAH3, PCSK4, PYGO1, IFT81, LRRC46, CYLC1, BSPH1, RNF8, AGFG1, DNALI1, ZPBP,
DZIP1, DEFB4A, TBC1D21, CHD5, TTLL1, CCDC136, CFAP54, TPGS1, A0A8W4FQS3, CCR6, ARMC12, SPACA1, CFAP157, EFCAB9, CCER1, CFAP43, PLN, SPPL2C, DRC7, CATSPER2, BSP1, CFAP58, DNAH12, CFAP61, CATSPERD,
IQCF1, CATSPER3, STK33, PFN4, CABYR, VDAC3, DNAH1, BRDT, CFAP44, RSPH6A, IZUMO3, DRC9, MEIG1, MNS1, CFAP206, CATSPERB, CFAP20, CFTR, SPAG17, CFAP65, ACTL9, SLC26A3, CATSPERE, PRM1, GK2,
HMGB2, CATSPERZ

Identifier: GO:0007286
Synonyms: spermatid cell development; spermiogenesis
Parent terms: is a germ cell development; part of spermatid differentiation
Child terms with annotated genes: acrosome assembly (18); spermatid nucleus differentiation (15); sperm individualization (1); sperm capacitation (22); sperm flagellum assembly (36); manchette assembly (6); manchette disassembly (1); intramanchette transport (1)
